# positive regulation of translational initiation in response to starvation

Organism: Aspergillus nidulans FGSC A4
Source: Gene Ontology annotations
Aspect: biological process
Evidence codes: IEA electronic annotation

Any process that activates or increases the frequency, rate or extent of translation initiation, as a result of deprivation of nourishment.

Genes annotated directly (1):
- ANIA_04315 (putative AAA family ATPase GCN20): involved in, IEA

Identifier: GO:0071264
Synonyms: positive regulation of translational initiation in response to nutrient starvation; up regulation of translation initiation in response to starvation; up-regulation of translation initiation in response to starvation; upregulation of translation initiation in response to starvation
Parent terms: is a positive regulation of translation in response to stress; is a positive regulation of translational initiation in response to stress; is a regulation of translational initiation in response to starvation
